Organism: Schizosaccharomyces pombe
Source: Gene Ontology annotations
Aspect: biological process
Evidence codes: IBA biological aspect of ancestor

Genes annotated directly (1):
- gcn2 (eIF2 alpha kinase Gcn2): involved in, IBA

Further genes annotated to more specific terms (5):
- hri1 (eIF2 alpha kinase Hri1)
- hri2 (eIF2 alpha kinase Hri2)
- set13 (ribosome L32 lysine methyltransferase Set13)
- sty1 (mitogen-activated protein kinase Sty1)
- sum3 (translation initiation RNA helicase Sum3)

GO term: negative regulation of translational initiation in response to stress
Any process that stops, prevents or reduces the rate of translation initiation as a result of a stimulus indicating the organism is under stress.
Identifier: GO:0032057
Synonyms: down regulation of translation initiation in response to stress; down-regulation of translation initiation in response to stress; downregulation of translation initiation in response to stress
Parent terms: is a negative regulation of translational initiation; part of response to stress
Child terms with annotated genes: negative regulation of cytoplasmic translational initiation in response to stress (6)
